BL1100 (HIPK2)
Homo sapiens, Harmonizome dataset NURSA Protein Complexes

Set type: protein complex
Association: protein-protein complex associations by identification of protein in complex recovered using IP-MS
Measurement: protein complex by immuno-precipitation followed by mass spectrometry

Genes (198):
HLTF, KIF23, INTS1, DCD, CDC16, SMC4, NDRG1, PARP4, LEPR, PCMT1, TRAFD1, DDX46, ERICH3, HSPA1B, MYH9, RBBP7, LDHA, HELLS, HSP90AA1, TNPO2, APOBR, GAPDH, SUPT6H, EEF1A2, ANXA2,
HDAC1, UBA52, DIAPH1, SF3B1, EEF1A1, TLN1, CKAP5, SBNO1, RFC5, HCFC1, CCT2, FAM86B1, CLTC, HSPA1A, EPRS1, SMC3, GSN, SNRNP200, WAPL, ACTG2, STK31, TANC1, ACTG1, CCT7, DNMBP,
RFC4, HSPA2, HDLBP, TMOD3, RFC2, FLNB, PARVA, RAB3GAP1, TPM4, NUCLEOLIN, FYTTD1, DDX3X, EIF4A3, ANLN, NUDC, MYL6, GBP1, OR10A2, PDCD10, MSH6, LRRK2, VIM, DDX39A, METTL13, SFPQ,
PTBP1, RUVBL1, CALD1, FASN, CCT6A, MVP, PCBP3, DSG1, MYL12A, RASD1, MATR3, DIMT1, HSP90B1, TUBA3E, KCNH6, DDX5, IMPACT, TPM1, TTN, RACGAP1, LOC100129098, TUBB7P, PIK3CA, TPM2, HAUS6,
YWHAQ, CLASP2, AGAP3, ACTBL2, TUBB4B, CCT5, LDHB, RAVER1, LIMCH1, TUBA1C, EIF4A2, PRDX1, ARFGAP2, ACTN4, SMC2, CUL4A, DNM2, RPLP2, CDK5RAP2, GIGYF2, CCDC25, GTF3C1, HSP90AB1, RAD50, GTF2I,
DDX19A, MYO1E, KIF2C, KPNB1, MAD1L1, RPA2, LYZ, RAB8B, TJP1, CCT8, FGD5, DARS1, KIF11, DDB1, CRMP1, KPNA1, PATL1, TRIM28, SERPINA12, CDADC1, TTI1, IQGAP1, GAK, ZG16B, NEK9,
PDIA6, MARS1, CAPNS1, SF3A3, GCN1, HSPA5, SMC1A, MAP3K5, LARS1, NUP153, IARS1, PRKAR2A, TUBB, PCMTD1, NACA, HSPA1L, CCT3, TPM3, OXSR1, RARS1, HNRNPK, LMNA, PARP1, WDR5, ACTA1,
TUBA4A, CCT4, ACTB, TUBB2A, YWHAG, HSPA6, HSPA8, YWHAZ, TRIP13, PCBP2, TUBB6, HDAC2, HSPB1, TEP1, FLNA, PCBP1, XPO4, MED14, AHSA1, POLD2, EIF4G1, EEF1G, ATE1
